Disease: primary ciliary dyskinesia 34
Species: Homo sapiens
Database: Alliance of Genome Resources disease annotations
Description: A primary ciliary dyskinesia that is characterized by autosomal recessive inheritance with childhood onset of recurrent sinopulmonary infections and male infertility and has material basis in homozygous mutation in the DNAJB13 gene on chromosome 11q13.
Identifier: DOID:0110610
Synonyms: CILD34; CILIARY DYSKINESIA, PRIMARY, 34, WITHOUT SITUS INVERSUS
Parent terms: is a primary ciliary dyskinesia
Evidence codes: IAGP association of genotype and phenotype

Associated genes (1):
- DNAJB13 (DnaJ heat shock protein family (Hsp40) member B13): implicated, IAGP
